ZNF664 (zinc finger protein 664)
Homo sapiens, ChEA3 tissue library, all tissues

Content: genes co-expressed with the factor in samples of this tissue

Co-expressed genes (300):
RAD23B, FAM168B, HDGF, BLTP2, CDC42BPB, GANAB, MLEC, HDLBP, PTPN11, GPR107, CMTM4, IPO7, TM9SF3, ARHGAP35, GNB1, NFE2L1, GTF2I, DYNLL2, PRRC2B, EIF4G1, AP2B1, UNC119B, CLTC, JPT2, CTNND1,
PRRC2A, SLC39A7, CHD4, HNRNPUL1, KHSRP, NHSL3, ANKRD52, HUWE1, PTPA, CANX, TOMM20, TAF15, DDR1, SNRNP200, PRPF8, ARF3, DVL3, KDM5C, HNRNPUL2, CTNNA1, BAG6, PRPF19, DAG1, FUBP3, GTF3C1,
HNRNPL, XPOT, SSRP1, EEF2, AKT1, GCN1, RAB5B, DDX42, CCDC47, SMG5, U2AF2, PANK3, ATP2A2, ATP1A1, FKBP4, TAOK2, APH1A, HNRNPA3, CSDE1, LRRC59, UPF1, IARS2, CNOT1, DDB1, UBA1,
UBQLN4, NOP9, GOLM1, HNRNPU, SEC61A1, PTPRF, FAM120A, CERS2, KPNB1, SEC16A, PIP5K1A, SMARCD2, ATN1, NUMA1, AP3D1, ADIPOR2, UBQLN1, APP, VAV2, ADCY6, ILF3, GLYR1, AFDN, CCAR2, TNPO2,
INPPL1, CAPRIN1, EIF3B, MBTPS1, DDX17, SREBF2, NOMO1, KCTD3, ZNF768, UBE3C, PTMS, PLCG1, ZFP91, SUPT6H, CPSF7, MPRIP, YBX1, UBE2Q1, LSM14B, DYNC1H1, MAZ, ZC3H7B, CDH1, NSD2, OSBP,
REPIN1, ATRN, GNA11, NCKAP1, NEO1, ACIN1, UBE2E1, CKAP5, EIF4H, EIF4B, CNOT12, TRRAP, LMNB1, SMARCD1, PLXNB2, TBC1D9B, HIRA, NACC1, SRRM2, MTOR, GNAS, GBF1, GTF2IP4, UBP1, LMNB2,
ABL1, TRIP12, KDM3B, UBTF, MGAT4B, HYOU1, AFF4, CANT1, SCRIB, ERGIC1, DAB2IP, FAM168A, LRPPRC, CENPB, PTBP1, MLLT1, CUEDC1, ACACA, NDST1, KIF1C, ICMT, SP1, TSSK5P, SLC4A2, RALGAPB,
CDK16, TRAF7, ZBTB12, USP5, SZRD1, PRKDC, SMG7, NUP205, MYO1D, TMEM63B, ZCCHC14, LARP1, CELSR1, ZDHHC5, ARHGEF12, KIF5B, SLC22A23, VAPB, YAP1, ST14, SENP3, MCM3AP, SUN1, CELSR2, UBFD1,
HNRNPK, MYH14, ERLIN2, CYB561, CEP170B, BPNT2, XPO1, MTA1, YWHAG, SH3GLB2, TRIM28, PLCB3, AARS1, IGSF3, EIF3C, SORT1, INCENP, BCL2L2, YKT6, MTSS2, ACTN4, IFT140, CHD3, TCF20, MFN2,
CGN, ITPRID2, CLUH, CAPNS1, DYNC1LI2, HNRNPUL2-BSCL2, TRIM44, ERBB3, CCDC85C, CDS1, CBX1, CAMSAP1, MTCL2, IRAK1, BTBD1, NONO, TUBB4B, DLST, RNF187, RNF40, GSR, SLC7A1, PKP4, DHX9, SELENON,
ATXN7L3, PIK3R2, PSMD3, CHMP4B, TWF1, ARFGEF2, EXOC7, LRP5, SLC9A2, AP1S1, EIF4G2, PEX5, KHDRBS1, ATXN2L, CIZ1, GRHL2, HTT, MTPN, PRKCSH, NELFB, BAIAP2L1, RAI1, DNAJC5, ABHD2, OCRL,
SETD7, SFPQ, DIDO1, ADAM15, CALR, ARCN1, SLC44A4, CDC42BPG, FBXL19, HS2ST1, DDX23, NUCKS1, PBX2, PKM, CARM1, ARHGEF11, STRN4, ACVR1B, UBE2H, FOXA1, PHF2, GSE1, FUS, GLUD1, EPHX1
